Relations of Homo sapiens FAM9B in curated interaction databases, through Pathway Commons

FAM9B interacts with ABT1 (IntAct/BioGRID) [PMID 25416956]; ACP6 (IntAct/BioGRID) [PMID 24722188]; ANKRD26 (BioGRID) [PMID 33961781]; ANKRD36B (IntAct/BioGRID) [PMID 25416956]; AP1M1 (IntAct/BioGRID) [PMID 25416956]; ASB6 (IntAct/BioGRID) [PMID 25416956]; ATF7 (IntAct/BioGRID) [PMID 25416956]; AURKAIP1 (IntAct/BioGRID) [PMID 25416956]; BAG6 (IntAct/BioGRID) [PMID 25416956]; BAIAP2L2 (BioGRID) [PMID 32296183]; BARD1 (IntAct/BioGRID) [PMID 25416956]; BCL2A1 (IntAct/BioGRID) [PMID 25416956]; BET1 (IntAct/BioGRID) [PMID 25416956]; BLOC1S1 (BioGRID) [PMID 33961781]; BLOC1S2 (IntAct/BioGRID) [PMID 25416956]; BRME1 (IntAct/BioGRID) [PMID 25416956]; BTBD9 (BioGRID) [PMID 33961781]; BYSL (IntAct/BioGRID) [PMID 25416956]; C8orf33 (IntAct/BioGRID) [PMID 25416956]; CADPS (IntAct/BioGRID) [PMID 25416956]; CCDC106 (IntAct/BioGRID) [PMID 25416956, 31515488, 32296183]; CCDC116 (IntAct/BioGRID) [PMID 25416956]; CCDC138 (BioGRID) [PMID 33961781]; CCDC198 (IntAct/BioGRID) [PMID 25416956]; CCDC70 (IntAct/BioGRID) [PMID 25416956].
FAM9B interacts with CDC23 (IntAct/BioGRID) [PMID 25416956]; CDC37 (IntAct/BioGRID) [PMID 32296183]; CDC42EP4 (IntAct/BioGRID) [PMID 25416956, 31515488]; CDCA7L (IntAct/BioGRID) [PMID 25416956]; CDSN (BioGRID) [PMID 32296183]; CENPL (IntAct/BioGRID) [PMID 25416956]; CEP57L1 (IntAct/BioGRID) [PMID 25416956]; CEP95 (IntAct/BioGRID) [PMID 25416956, 31515488]; CHRAC1 (IntAct/BioGRID) [PMID 25416956, 31515488, 32296183]; CLCN1 (IntAct/BioGRID) [PMID 25416956]; CMTM6 (BioGRID) [PMID 25416956]; COL20A1 (IntAct/BioGRID) [PMID 25416956, 31515488]; CSDE1 (IntAct/BioGRID) [PMID 25416956]; CWF19L2 (IntAct/BioGRID) [PMID 25416956]; DAPK2 (IntAct/BioGRID) [PMID 25416956, 31515488]; DAXX (IntAct/BioGRID) [PMID 25416956, 31515488]; DENND2D (IntAct/BioGRID) [PMID 25416956]; DGUOK (BioGRID) [PMID 26871637]; DNAJC15 (IntAct/BioGRID) [PMID 25416956]; DNAJC4 (IntAct/BioGRID) [PMID 25416956]; EBNA1BP2 (IntAct/BioGRID) [PMID 25416956, 32296183]; ECH1 (IntAct/BioGRID) [PMID 25416956]; EIF3G (IntAct/BioGRID) [PMID 25416956]; ELOA (IntAct/BioGRID) [PMID 25416956]; EME1 (BioGRID) [PMID 33961781].
FAM9B interacts with FAM161A (IntAct/BioGRID) [PMID 25416956]; FAM9A (IntAct/BioGRID) [PMID 32296183]; FASTKD3 (IntAct/BioGRID) [PMID 25416956, 31515488]; FCHSD2 (IntAct/BioGRID) [PMID 25416956, 31515488]; FERD3L (IntAct/BioGRID) [PMID 25416956, 31515488, 32296183]; FHIP2A (BioGRID) [PMID 33961781]; FNDC11 (IntAct/BioGRID) [PMID 25416956]; GEMIN2 (BioGRID) [PMID 33961781]; GFOD1 (IntAct/BioGRID) [PMID 25416956, 31515488]; GOPC (IntAct/BioGRID) [PMID 25416956, 32296183]; GPX1 (BioGRID) [PMID 24722188]; GRAMD4 (IntAct/BioGRID) [PMID 32296183]; GSTK1 (IntAct/BioGRID) [PMID 25416956, 31515488]; HAPSTR1 (IntAct/BioGRID) [PMID 24722188, 25416956, 31515488]; HNRNPLL (BioGRID) [PMID 26871637]; HOOK2 (BioGRID) [PMID 33961781]; IBSP (IntAct/BioGRID) [PMID 32296183]; ISCU (IntAct/BioGRID) [PMID 25416956]; JAZF1 (IntAct/BioGRID) [PMID 32296183]; KDM2B (BioGRID) [PMID 33961781]; KIF23 (BioGRID) [PMID 33961781]; LBX1 (IntAct/BioGRID) [PMID 32296183]; LIN7A (IntAct/BioGRID) [PMID 25416956]; LMNA (BioGRID) [PMID 24623722]; LNX1 (IntAct/BioGRID) [PMID 25416956].
FAM9B interacts with LYRM2 (IntAct/BioGRID) [PMID 25416956, 31515488]; MAB21L3 (IntAct/BioGRID) [PMID 25416956]; MAD1L1 (BioGRID) [PMID 33961781]; MAGEA11 (BioGRID) [PMID 25416956]; MFAP1 (IntAct/BioGRID) [PMID 25416956]; MNS1 (BioGRID) [PMID 33961781]; MOB1A (IntAct/BioGRID) [PMID 25416956]; MORF4L1 (IntAct/BioGRID) [PMID 25416956]; MORF4L2 (IntAct/BioGRID) [PMID 25416956]; MRPL10 (IntAct/BioGRID) [PMID 25416956]; MRPL28 (IntAct/BioGRID) [PMID 25416956]; MRPL9 (IntAct/BioGRID) [PMID 25416956]; MRRF (IntAct/BioGRID) [PMID 32296183]; MUS81 (BioGRID) [PMID 33961781]; MYG1 (IntAct/BioGRID) [PMID 25416956, 31515488]; MYO15B (IntAct/BioGRID) [PMID 25416956]; NDE1 (BioGRID) [PMID 24722188]; NDUFB10 (IntAct/BioGRID) [PMID 25416956, 32296183]; NEBL (IntAct/BioGRID) [PMID 25416956]; NOL4 (IntAct/BioGRID) [PMID 25416956]; NOTO (IntAct/BioGRID) [PMID 32296183]; PAGE1 (IntAct/BioGRID) [PMID 25416956]; PAGE3 (IntAct/BioGRID) [PMID 25416956]; PCGF1 (BioGRID) [PMID 33961781]; PCM1 (BioGRID) [PMID 33961781].
FAM9B interacts with PHYH (IntAct/BioGRID) [PMID 25416956, 25910212, 31515488]; PIN4 (IntAct/BioGRID) [PMID 25416956, 31515488]; POLL (IntAct/BioGRID) [PMID 25416956, 31515488]; PPARA (BioGRID) [PMID 32296183]; PPP1R18 (IntAct/BioGRID) [PMID 25416956]; PRPF3 (IntAct/BioGRID) [PMID 25416956, 25910212, 32296183]; PSMD14 (IntAct/BioGRID) [PMID 25416956]; PTRH1 (IntAct/BioGRID) [PMID 25416956]; RAB17 (IntAct/BioGRID) [PMID 25416956]; RAD51B (IntAct/BioGRID) [PMID 25416956]; RBM17 (IntAct/BioGRID) [PMID 25416956]; RBM23 (IntAct/BioGRID) [PMID 25416956]; RET (BioGRID) [PMID 33961781]; RMND1 (IntAct/BioGRID) [PMID 25416956]; RNF8 (IntAct/BioGRID) [PMID 32296183]; RPL9 (IntAct/BioGRID) [PMID 25416956]; RPL9P7 (IntAct/BioGRID) [PMID 25416956]; RPL9P8 (IntAct/BioGRID) [PMID 25416956]; RPRD1A (BioGRID) [PMID 33961781]; RPRD1B (BioGRID) [PMID 33961781]; RSL24D1 (IntAct/BioGRID) [PMID 25416956]; RUBCN (IntAct/BioGRID) [PMID 32296183]; RUSC1 (IntAct/BioGRID) [PMID 25416956, 31515488]; SAMD1 (BioGRID) [PMID 33961781]; SDCBP (IntAct/BioGRID) [PMID 25416956, 32296183].
FAM9B interacts with SDCBP2 (IntAct/BioGRID) [PMID 25416956]; SERPINE2 (IntAct/BioGRID) [PMID 25416956]; SFN (IntAct/BioGRID) [PMID 25416956]; SLC16A3 (IntAct/BioGRID) [PMID 25416956]; SLPI (IntAct/BioGRID) [PMID 25416956, 32296183]; SMARCB1 (IntAct/BioGRID) [PMID 27229929, 32296183]; SMN1 (IntAct/BioGRID) [PMID 25416956, 32296183]; SMN2 (IntAct/BioGRID) [PMID 25416956, 32296183]; SNAP29 (IntAct/BioGRID) [PMID 25416956]; SNAP47 (IntAct/BioGRID) [PMID 25416956]; SNX20 (IntAct/BioGRID) [PMID 25416956, 31515488]; SRRM4 (IntAct/BioGRID) [PMID 32296183]; SSNA1 (BioGRID) [PMID 33961781]; STK3 (IntAct/BioGRID) [PMID 25416956]; SUCLA2 (IntAct/BioGRID) [PMID 25416956]; SURF6 (IntAct/BioGRID) [PMID 32296183]; SYT17 (IntAct/BioGRID) [PMID 25416956, 31515488]; TBC1D1 (BioGRID) [PMID 33961781]; TBC1D25 (IntAct/BioGRID) [PMID 32296183]; TBC1D4 (BioGRID) [PMID 33961781]; TBRG4 (IntAct/BioGRID) [PMID 25416956]; TCEA2 (IntAct/BioGRID) [PMID 25416956]; TCEANC (IntAct/BioGRID) [PMID 25416956]; TGFBI (IntAct/BioGRID) [PMID 25416956]; TIMELESS (BioGRID) [PMID 33961781].
FAM9B interacts with TOM1L2 (IntAct/BioGRID) [PMID 32296183]; TRMT61B (IntAct/BioGRID) [PMID 25416956, 31515488]; TSG101 (IntAct/BioGRID) [PMID 25416956]; TUFM (IntAct/BioGRID) [PMID 25416956, 25910212, 31515488]; TXN2 (IntAct/BioGRID) [PMID 25416956]; UBE2E2 (IntAct/BioGRID) [PMID 25416956]; URB1-AS1 (IntAct/BioGRID) [PMID 25416956]; VSIG8 (BioGRID) [PMID 33961781]; WT1 (IntAct/BioGRID) [PMID 27229929]; XRCC4 (IntAct/BioGRID) [PMID 25416956, 31515488, 32296183, 33961781]; YARS2 (IntAct/BioGRID) [PMID 25416956]; ZCCHC10 (IntAct/BioGRID) [PMID 25416956]; ZGPAT (IntAct/BioGRID) [PMID 25416956]; ZNF398 (BioGRID) [PMID 33961781]; ZNF41 (IntAct/BioGRID) [PMID 25416956, 25910212, 32296183]; ZNF410 (IntAct/BioGRID) [PMID 25416956]; ZNF567 (IntAct/BioGRID) [PMID 25416956]; ZNF614 (IntAct/BioGRID) [PMID 25416956]; ZNF777 (IntAct/BioGRID) [PMID 32296183, 33961781].